Organism: Sus scrofa
Source: Gene Ontology annotations
Aspect: cellular component
Evidence codes: IBA biological aspect of ancestor

Genes annotated directly (1):
- PRPS1 (phosphoribosyl pyrophosphate synthetase 1): part of, IBA

GO term: ribose phosphate diphosphokinase complex
A protein complex having ribose phosphate diphosphokinase activity.
Identifier: GO:0002189
Synonyms: phosphoribosylpyrophosphate synthetase complex; PRPP synthetase complex
Parent terms: is a transferase complex, transferring phosphorus-containing groups
